Gene list: decreased muscle mass
Species: Homo sapiens
Database: Harmonizome dataset HPO Gene-Disease Associations
Link: http://compbio.charite.de/hpoweb/showterm?id=HP:0003199
Set type: phenotype
Association: gene-phenotype associations by mapping disease genes to disease phenotypes
Measurement: association by data aggregation

Genes (18):
HSD17B4, SMS, NDN, G6PC1, CHRNE, TGFB3, PANK2, HDAC8, TBC1D20, FBN1, PIEZO2, SNRPN, TRIM2, MUSK, RAPSN, CHRNB1, AP4E1, COLQ
